Phenotype: abnormal thyroid follicular cell morphology
Species: Mus musculus
Database: Mouse Genome Informatics, Mammalian Phenotype annotations of single-gene genotypes
Description: any structural anomaly of the thyroxine-producing follicular cells derived from the thyroid diverticulum which evaginates from the endodermal epithelium of the embryonic pharyngeal floor
Identifier: MP:0004697
Synonyms: abnormal thyrocyte morphology; abnormal thyroid principal cell morphology
Parent terms: is a abnormal thyroid follicle morphology
Child terms with annotated genes: absent thyroid follicular cells (1)

Genes whose perturbation gives this phenotype (7):
- Ap1g1 (adaptor protein complex AP-1, gamma 1 subunit): Ap1g1<fgt>/Ap1g1<fgt> PMID:27090238
- Cav1 (caveolin 1, caveolae protein): Cav1<tm1Kur>/Cav1<tm1Kur> PMID:17202321; Cav1<tm1Mls>/Cav1<tm1Mls> PMID:17202321
- htd: htd/htd
- Pten (phosphatase and tensin homolog): Pten<tm2.1Gle>/Pten<+> PMID:20194734
- Slc30a10 (solute carrier family 30, member 10): Slc30a10<tm1.1Sommu>/Slc30a10<tm1.1Sommu> PMID:28461334
- Tg (thyroglobulin): Tg<cog>/Tg<cog>
- Tpo (thyroid peroxidase): Tpo<R479C>/Tpo<R479C> PMID:16762971

Further genes annotated to more specific terms (1):
Pax8
